Organism: Candida dubliniensis CD36
Source: Gene Ontology annotations
Aspect: biological process
Evidence codes: IEA electronic annotation

Genes annotated directly: acts upstream of or within, IEA (14):
- PPH21 (phosphoprotein phosphatase 2A catalytic subunit)
- TPK2 (cAMP-dependent protein kinase catalytic subunit)
- SCH9 (serine/threonine protein kinase)
- CD36_62990 (uncharacterized protein)
- BMH1 (14-3-3 family protein)
- HOG1 (mitogen-activated protein kinase)
- CDC55 (protein phosphatase 2A regulatory subunit)
- GCN5 (histone acetyltransferase)
- TOR1 (phosphatidylinositol kinase-related protein kinase)
- CDC28 (cyclin-dependent serine/threonine-protein kinase)
- SRV2 (adenylate cyclase-binding protein)
- RCK2 (serine/threonine protein kinase)
- CYR1 (adenylate cyclase)
- GPA2 (guanine nucleotide-binding protein subunit alpha)

GO term: negative regulation of conjugation with cellular fusion
Any process that decreases the rate or frequency of conjugation with cellular fusion.
Identifier: GO:0031138
Synonyms: down regulation of conjugation with cellular fusion; down-regulation of conjugation with cellular fusion; downregulation of conjugation with cellular fusion
Parent terms: is a regulation of conjugation with cellular fusion; is a negative regulation of reproductive process
Regulates: negatively regulates conjugation with cellular fusion
